# negative regulation of NIK/NF-kappaB signaling (GO:1901223)

Organism: Homo sapiens
Source: miEAA, GO Annotations indirect mature

microRNAs (477):
hsa-miR-1304-3p hsa-miR-6889-3p hsa-miR-4262 hsa-miR-570-5p hsa-miR-6832-3p hsa-miR-1257 hsa-miR-5589-5p hsa-miR-6807-5p hsa-miR-920 hsa-miR-3665 hsa-miR-4751 hsa-miR-4293 hsa-miR-145-5p hsa-miR-195-5p hsa-miR-664a-3p hsa-miR-4465 hsa-miR-363-3p hsa-miR-382-5p hsa-miR-19a-3p hsa-miR-1261 hsa-miR-497-5p hsa-miR-6875-3p hsa-miR-6754-3p hsa-miR-548ag hsa-miR-6720-5p
hsa-miR-6780a-3p hsa-miR-3175 hsa-miR-6825-5p hsa-miR-520b-3p hsa-miR-765 hsa-miR-22-3p hsa-miR-32-5p hsa-miR-548f-3p hsa-miR-342-3p hsa-miR-3134 hsa-miR-92b-3p hsa-miR-1200 hsa-miR-548e-3p hsa-let-7d-5p hsa-miR-4689 hsa-miR-4695-3p hsa-miR-3944-5p hsa-miR-4254 hsa-miR-7153-5p hsa-miR-7157-3p hsa-miR-21-5p hsa-miR-4999-3p hsa-miR-186-5p hsa-miR-4667-5p hsa-miR-217-5p
hsa-miR-412-3p hsa-miR-20a-5p hsa-miR-4496 hsa-miR-1304-5p hsa-miR-371a-5p hsa-miR-3150b-3p hsa-miR-922 hsa-miR-4713-5p hsa-miR-1303 hsa-miR-455-5p hsa-miR-3605-5p hsa-miR-4272 hsa-miR-6814-5p hsa-miR-548ai hsa-miR-4757-5p hsa-miR-215-5p hsa-miR-33a-3p hsa-miR-6077 hsa-miR-376b-3p hsa-miR-3150a-3p hsa-miR-651-5p hsa-miR-619-5p hsa-miR-4659a-3p hsa-miR-8082 hsa-miR-6741-3p
hsa-miR-4440 hsa-miR-362-5p hsa-miR-548n hsa-miR-4258 hsa-miR-4284 hsa-miR-424-5p hsa-miR-7844-5p hsa-miR-6817-3p hsa-miR-548s hsa-miR-7856-5p hsa-miR-5008-3p hsa-miR-548c-3p hsa-miR-410-3p hsa-miR-7110-3p hsa-miR-548g-3p hsa-miR-377-3p hsa-miR-3160-3p hsa-miR-526b-3p hsa-miR-6744-3p hsa-miR-4330 hsa-miR-520g-3p hsa-miR-4512 hsa-miR-378a-5p hsa-miR-5586-3p hsa-miR-6838-5p
hsa-miR-4700-5p hsa-miR-298 hsa-miR-34c-5p hsa-miR-4530 hsa-miR-372-3p hsa-miR-6737-3p hsa-miR-137-3p hsa-miR-642b-5p hsa-miR-17-5p hsa-miR-3675-3p hsa-miR-372-5p hsa-miR-3920 hsa-miR-421 hsa-miR-15b-5p hsa-miR-5587-3p hsa-miR-320a-3p hsa-miR-4739 hsa-miR-6868-3p hsa-miR-7703 hsa-miR-6884-5p hsa-miR-4464 hsa-miR-199b-5p hsa-miR-6819-3p hsa-miR-302d-3p hsa-miR-5584-3p
hsa-miR-532-5p hsa-miR-4528 hsa-miR-29a-3p hsa-miR-6827-3p hsa-miR-129-5p hsa-miR-1207-3p hsa-miR-16-1-3p hsa-miR-3941 hsa-miR-4438 hsa-miR-190a-3p hsa-miR-4426 hsa-miR-4300 hsa-miR-3140-5p hsa-miR-8089 hsa-miR-6858-5p hsa-miR-3154 hsa-miR-155-5p hsa-miR-877-3p hsa-miR-3929 hsa-miR-660-3p hsa-miR-345-5p hsa-miR-5193 hsa-miR-653-3p hsa-miR-1277-5p hsa-miR-637
hsa-miR-641 hsa-miR-3926 hsa-miR-615-3p hsa-miR-337-3p hsa-miR-548av-3p hsa-miR-4282 hsa-miR-16-5p hsa-miR-96-5p hsa-miR-205-5p hsa-miR-335-3p hsa-miR-646 hsa-miR-513a-5p hsa-miR-4719 hsa-miR-144-3p hsa-miR-2355-5p hsa-miR-211-3p hsa-miR-15a-5p hsa-miR-6836-3p hsa-miR-551b-5p hsa-miR-330-5p hsa-miR-2116-3p hsa-miR-4691-5p hsa-miR-1-3p hsa-miR-223-3p hsa-miR-5591-5p
hsa-miR-6776-3p hsa-miR-6778-3p hsa-miR-3170 hsa-miR-29a-5p hsa-miR-548p hsa-miR-4286 hsa-miR-99a-5p hsa-miR-6859-5p hsa-miR-339-5p hsa-miR-3181 hsa-miR-142-3p hsa-miR-6855-5p hsa-miR-9-5p hsa-miR-4789-5p hsa-miR-3124-3p hsa-miR-6749-5p hsa-miR-6749-3p hsa-miR-128-3p hsa-miR-106a-5p hsa-miR-3922-5p hsa-miR-4701-5p hsa-miR-5696 hsa-miR-542-3p hsa-miR-6512-3p hsa-miR-505-3p
hsa-miR-670-5p hsa-miR-3921 hsa-miR-596 hsa-miR-1468-3p hsa-miR-4797-5p hsa-miR-1224-5p hsa-miR-6782-3p hsa-miR-4326 hsa-miR-5195-5p hsa-miR-3650 hsa-miR-6889-5p hsa-miR-3659 hsa-miR-4301 hsa-miR-6758-3p hsa-miR-569 hsa-miR-1910-5p hsa-miR-148a-5p hsa-miR-216b-3p hsa-miR-6883-3p hsa-miR-4441 hsa-miR-26b-5p hsa-miR-24-3p hsa-miR-335-5p hsa-miR-4756-5p hsa-miR-324-5p
hsa-miR-1307-3p hsa-miR-150-5p hsa-miR-543 hsa-miR-3679-5p hsa-miR-3115 hsa-miR-662 hsa-miR-512-3p hsa-miR-106a-3p hsa-miR-6777-5p hsa-miR-4304 hsa-miR-3658 hsa-miR-4753-5p hsa-miR-20b-5p hsa-miR-5187-3p hsa-miR-6873-3p hsa-miR-4325 hsa-miR-5000-3p hsa-miR-5197-5p hsa-miR-302a-3p hsa-miR-301b-5p hsa-miR-5585-5p hsa-miR-4786-5p hsa-let-7b-5p hsa-miR-940 hsa-miR-4659b-3p
hsa-miR-302c-3p hsa-miR-8068 hsa-miR-192-5p hsa-miR-1247-3p hsa-miR-505-5p hsa-miR-7113-3p hsa-miR-575 hsa-miR-4662b hsa-miR-449b-5p hsa-miR-5087 hsa-miR-26a-5p hsa-miR-373-5p hsa-miR-3163 hsa-miR-6506-5p hsa-miR-4478 hsa-miR-302e hsa-miR-140-5p hsa-miR-130b-3p hsa-miR-376a-3p hsa-miR-4778-3p hsa-miR-665 hsa-miR-2682-3p hsa-miR-6845-3p hsa-miR-329-3p hsa-miR-6791-3p
hsa-miR-4649-3p hsa-miR-130b-5p hsa-miR-3617-5p hsa-miR-92a-3p hsa-miR-409-3p hsa-miR-6504-3p hsa-miR-6752-3p hsa-miR-4684-5p hsa-miR-5571-5p hsa-miR-182-5p hsa-miR-7155-5p hsa-miR-6508-5p hsa-miR-496 hsa-miR-6726-5p hsa-miR-6807-3p hsa-miR-4748 hsa-miR-4784 hsa-miR-7849-3p hsa-miR-7151-3p hsa-miR-4680-3p hsa-miR-591 hsa-miR-6829-3p hsa-miR-340-3p hsa-miR-326 hsa-miR-181a-5p
hsa-miR-95-5p hsa-miR-6781-5p hsa-miR-376c-3p hsa-miR-199a-5p hsa-miR-548l hsa-miR-331-5p hsa-miR-188-3p hsa-miR-378a-3p hsa-miR-132-3p hsa-miR-519d-3p hsa-miR-500a-5p hsa-miR-1250-3p hsa-miR-433-5p hsa-miR-603 hsa-miR-4427 hsa-miR-3190-5p hsa-miR-296-3p hsa-miR-6866-5p hsa-miR-485-5p hsa-miR-664b-3p hsa-miR-3191-5p hsa-miR-4676-5p hsa-miR-942-5p hsa-miR-548a-3p hsa-miR-6833-3p
hsa-miR-301a-5p hsa-miR-1321 hsa-miR-6867-3p hsa-miR-373-3p hsa-miR-6840-5p hsa-miR-4647 hsa-miR-3973 hsa-miR-5100 hsa-miR-5011-5p hsa-miR-4524b-5p hsa-miR-4666a-5p hsa-miR-552-3p hsa-miR-193b-3p hsa-miR-3613-3p hsa-miR-3689d hsa-miR-548ar-3p hsa-miR-153-5p hsa-miR-371b-5p hsa-miR-5680 hsa-miR-3915 hsa-miR-193b-5p hsa-miR-100-5p hsa-miR-384 hsa-miR-4768-5p hsa-miR-6858-3p
hsa-miR-1272 hsa-miR-6770-5p hsa-miR-181d-5p hsa-miR-520d-3p hsa-miR-4270 hsa-miR-1297 hsa-miR-6877-3p hsa-miR-3125 hsa-miR-3919 hsa-miR-4638-5p hsa-miR-6090 hsa-miR-4524a-5p hsa-miR-1227-3p hsa-miR-7160-5p hsa-miR-659-5p hsa-miR-8485 hsa-miR-3934-5p hsa-miR-197-3p hsa-miR-23b-3p hsa-miR-3916 hsa-miR-4717-3p hsa-miR-128-1-5p hsa-miR-7-1-3p hsa-miR-484 hsa-miR-1203
hsa-miR-532-3p hsa-miR-4653-5p hsa-miR-5580-3p hsa-miR-629-3p hsa-miR-4731-5p hsa-miR-3152-5p hsa-miR-7106-5p hsa-miR-3156-3p hsa-miR-4714-5p hsa-miR-599 hsa-miR-670-3p hsa-miR-362-3p hsa-miR-6890-3p hsa-miR-181b-5p hsa-miR-6763-5p hsa-miR-7-5p hsa-miR-624-3p hsa-miR-5571-3p hsa-miR-3194-5p hsa-miR-1185-5p hsa-miR-3162-3p hsa-miR-5089-5p hsa-miR-3121-3p hsa-miR-3667-3p hsa-miR-4436a
hsa-miR-367-3p hsa-miR-6740-3p hsa-miR-149-5p hsa-miR-3657 hsa-miR-7159-5p hsa-miR-3682-5p hsa-miR-520c-3p hsa-miR-8066 hsa-miR-4707-5p hsa-miR-3685 hsa-miR-6754-5p hsa-miR-6513-3p hsa-miR-657 hsa-miR-3690 hsa-miR-4729 hsa-miR-34a-5p hsa-miR-548au-3p hsa-miR-143-5p hsa-miR-146a-5p hsa-miR-4534 hsa-miR-520e-3p hsa-miR-93-5p hsa-miR-1288-5p hsa-miR-302b-3p hsa-miR-548ba
hsa-miR-146a-3p hsa-miR-3925-5p hsa-miR-30e-5p hsa-miR-3161 hsa-miR-103b hsa-miR-1229-3p hsa-miR-5582-3p hsa-miR-520a-3p hsa-miR-4678 hsa-miR-6849-3p hsa-miR-202-5p hsa-miR-7108-3p hsa-miR-7154-3p hsa-miR-6771-3p hsa-miR-6792-3p hsa-miR-124-3p hsa-miR-6781-3p hsa-miR-1343-5p hsa-miR-128-2-5p hsa-miR-4772-3p hsa-miR-7515 hsa-miR-181c-5p hsa-miR-503-5p hsa-miR-6734-3p hsa-miR-8067
hsa-miR-548j-3p hsa-miR-548az-3p hsa-miR-545-3p hsa-miR-7975 hsa-miR-1236-3p hsa-miR-126-5p hsa-miR-6806-5p hsa-miR-3142 hsa-let-7c-3p hsa-miR-4669 hsa-miR-1245b-5p hsa-miR-455-3p hsa-miR-939-5p hsa-miR-877-5p hsa-miR-7-2-3p hsa-miR-520h hsa-miR-183-5p hsa-miR-605-5p hsa-miR-19b-3p hsa-miR-106b-5p hsa-miR-616-5p hsa-miR-146b-5p hsa-miR-579-3p hsa-miR-4707-3p hsa-miR-548at-5p
hsa-miR-25-3p hsa-miR-449a
